Organism: Mus musculus
Source: Rat Genome Database disease ontology annotations
Evidence codes: IMP mutant phenotype; ISO sequence orthology

Genes annotated directly (3):
- Abca4 (ATP-binding cassette, sub-family A member 4): ISO from ClinVar PMID:10090887
- Crb1 (crumbs family member 1, photoreceptor morphogenesis associated): treatment, IMP PMID:24346171
- Slbp (stem-loop binding protein): ISO from CTD PMID:30695021

Further genes annotated to more specific terms (1):
- Kif11 (kinesin family member 11)

Disease: Retinal Dysplasia
Congenital, often bilateral, retinal abnormality characterized by the arrangement of outer nuclear retinal cells in a palisading or radiating pattern surrounding a central ocular space. This disorder is sometimes hereditary.
Identifier: DOID:9006597
Synonyms: Retinal Dysplasias
Parent terms: is a retinal disease; is a Hereditary Eye Diseases; is a Eye Abnormalities
Child terms with annotated genes: microcephaly with or without chorioretinopathy, lymphedema, or mental retardation (1)
